Gene set: Varicocele
Species: Homo sapiens
Database: Harmonizome dataset DISEASES Text-mining Gene-Disease Association Evidence Scores 2025
Set type: disease
Association: gene-disease associations from automated text-mining of biomedical literature
Measurement: association by text-mining

Genes (459):
SEMG1, SEMG2, PRM2, TCP11, PRM1, SHBG, TEKT3, PRL, DAZ1, AMH, ACR, SPA17, CATSPER1, PLCZ1, TNP2, GNRH1, DPY19L2, TNP1, TEX11, AKAP4, AKAP3, DNAH17, DAZ3, CFAP44, DNAH1,
DAZ2, ROPN1, CRISP2, ODF2, TGM4, INSL3, ODF1, SYCP3, HSPA2, CLDN11, GPX5, TEX101, BPY2, SPESP1, USP9Y, CFAP43, CABYR, HSFY1, GPX6, ACTRT2, GPX7, GPX8, GPX3, GPX2, CASP3,
BAX, SRY, DAZL, ARMC2, AK7, CATSPER2, BCL2, TEX15, ALB, DNTT, QRICH2, BPY2C, BPY2B, CRISP1, CLGN, FSHR, PSMA8, GAPDHS, ZPBP, TEX14, EDDM3B, HSD3B1, IL6, SYCE1, ATP5F1D,
PRDX1, PGK2, LDHC, CFTR, CYP11A1, STAR, SHOC1, MEIOB, SLC25A18, DEFB126, STRA8, AFP, CCT6B, CDY2A, DNAH6, AR, UQCRC2, DDX3Y, HIF1A, SPATA16, TXNDC2, IL1B, SEPTIN12, PXDNL, PXDN,
CAPZA3, CCIN, GSTM1, TNF, CRISP3, NR5A1, ENKUR, PATE4, DMRT1, SPACA1, EQTN, KLK3, TOMM22, CCT8, CXorf51A, USP26, ESR1, CYP19A1, ZMYND15, TSSK6, CDY1, CYCS, SUN5, FAM47C, ZFY,
NDUFS1, ROPN1B, GAPDH, RSPH9, TEKT2, HSPA4, TSSK4, GPX4, FSHB, SPANXB1, DDX4, SPINK2, DAZ4, HSP90AA1, SPAM1, HSPA5, RSPH1, RBMY1A1, CFAP69, SPACA5B, ACTB, ANXA5, PARK7, PRKACA, SPEF2,
KLHL10, HSD17B3, TP53, PIP, CXorf49B, PRKACB, MTHFR, HSP90AB1, PRKACG, CLU, LEP, SOHLH1, CXorf49, H2BC1, CCT4, IDH3B, TMEM225B, CFAP206, IL1A, LTF, AURKC, INS, CATSPER3, PIWIL1, DNASE1,
ZFX, SPAG11B, ADGRG2, H1-7, PRDX6, ATP1A4, PRDX2, OCLN, TUBB4B, ECM1, GLB1L, GSR, ROPN1L, GSTM3, ANXA2, RXFP2, NME5, TUBA3C, FSCB, TJP1, PCNA, SPACA4, IL18, C22orf23, ZP3,
CATSPERT, TSPY1, CYP17A1, POMC, TTC29, STAG3, CASP9, TEX53, SOD1, TEX12, KISS1, CXCL8, NOX5, SERPINA5, TXN, SPACA3, DNAH5, NOS3, AKT1, AZGP1, SPAG17, ACRV1, DNAH11, PSMA3, ACRBP,
HOOK1, TEKT4, PROK2, TMEM255B, TSSK2, NPC2, REN, SPAG11A, PRDX4, MGAM, NANOS2, IZUMO1, PIK3CA, HDDC2, TTC21A, NANOS1, PIK3CG, DPEP3, SLCO2A1, SI, PIK3CD, EFCAB9, CCDC160, NUPR2, PIK3CB,
SPEM1, CCDC39, CEP135, OGG1, HPGDS, CASP1, CCT7, ELSPBP1, ABCD2, FSIP2, TGFB3, FASLG, PIWIL4, CFAP65, ACTL9, VCY, SPATA6, VCY1B, SPAG7, SIRT1, NFE2L2, SOX9, PMFBP1, CCDC54, PRSS37,
IGFBP7, ACTL7A, ZNF32, BOLL, IL37, SPAG6, ATG7, CASP8, KITLG, DNAH2, RPS4Y2, KIT, ESR2, HSPA4L, DRICH1, HSPA1B, C20orf173, GFRA1, HMOX1, NME8, RHPN1, CMTM2, IGF1, DNAJB13, SYCE3,
MTOR, CDY1B, FAM3D, KIF5B, GDNF, SHCBP1L, FAM209A, CFAP74, DNAH10, TAF7L, CFAP58, AQP9, ADAM2, CFAP70, IL10, PSMB3, ZBTB16, ANOS1, TEKT1, CACNA2D2, ADCY10, PATE1, FN1, DNAI2, LHCGR,
DMC1, IQCN, TGFB1, HSF2, MEST, CRP, NOS2, OR1K1, SPO11, DLD, PROKR1, CCDC40, WT1, MAGEB4, DNAI1, DNAH8, BCL6B, REC8, DZIP1, TDRD9, SPAG1, MMP9, PLPP1, VDAC3, CCT2,
RAD21L1, ERN1, MEI1, ETV5, KISS1R, TCP11X2, CABS1, DNALI1, CREM, RSPH10B, ADGRA3, ISOC2, CCDC42, HSPB1, RIMBP3, SYCP1, COX5B, TMPRSS2, CALB2, KCNU1, SPAG9, ACO2, CIRBP, ADORA2A, ACE,
PSMA6, IFNG, HSPB2, ADAD2, DEFB115, PIWIL2, CNPPD1, AGT, PEX10, ABHD13, JUN, LRRC8C-DT, TSGA10, RPL10L, H6PD, ITLN1, ADAD1, NAIP, CATSPER4, PICK1, CDY2B, SPATA22, TMEM214, GHRL, PSMA5,
HSFX2, HSPB3, TSSK3, LGALS3BP, SALL4, YBX2, CCDC177, RNF212, PRRT1B, EEF1G, LCN1, AKAP1, NLRP2, RNF212B, AMHR2, BMP15, CD3G, HORMAD1, PDE5A, DPCD, STARD6, TERB1, SPAG8, CFAP61, PSMA1,
IGF2, GALNTL5, TEKT5, SNRPN, LYZL4, PTGS2, TSACC, SERPINE2, CFAP47, MDH2, TSPY2, GSTM5, MFAP3, VCX3A, HSP90B1, NR0B1, RETN, INSL6, ACE2, ATF6, MNS1, GGT7, DHRS11, MSH4, PTPRC,
RETNLB, OGDH, VDAC2, RSPH3, ARSA, NOS1, AQP7, M1AP, OR11H2
